Disease: Traumatic Shock
Species: Homo sapiens
Database: Rat Genome Database disease ontology annotations
Description: Shock produced as a result of trauma.
Identifier: DOID:9000728
Parent terms: is a Wounds and Injuries; is a Shock
Child terms with annotated genes: Crush Syndrome (1)
Evidence codes: IDA direct assay; ISO sequence orthology

Genes annotated directly (2):
- SERPING1 (serpin family G member 1): treatment, IDA PMID:9377162
- PTAFR (platelet activating factor receptor): treatment, ISO PMID:2165204

Further genes annotated to more specific terms (1):
- MB (myoglobin)
